SLC9A5 (Homo sapiens): relations recorded in MSigDB transcription factor motif sets

SLC9A5 has its expression controlled by AHR; AR; E2F1; E2F4; E4F1; EGR1; EGR2; EGR3; HIF1A; HOXA4; JUN; MEF2A; MYC; MYCN; NF1; NRF1; PAX4; RB1; SP1; TFDP1; TFDP2; VSX1.